OMIM Gene-Disease Associations
Organism: Homo sapiens
Source: Harmonizome
Disease- or phenotype-causing gene mutations for heritable human diseases or phenotypes curated from biomedical publications

PAX8 (hypothyroidism, congenital, due to thyroid dysgenesis or hypoplasia)
MTM1 (myotubular myopathy, x-linked)
EPAS1 (erythrocytosis, familial, 4)
LDB3 (left ventricular noncompaction 3, with or without dilated cardiomyopathy)
IFNGR1 ({hepatitis b virus infection, susceptibility to})
FIGLA (premature ovarian failure 6)
IFT172 (short-rib thoracic dysplasia 10 with or without polydactyly)
MECP2 (rett syndrome; A pervasive developmental disease that is a neurological and developmental disorder that mostly occurs in females and is caused_by a mutation on the MECP2 gene on the X chromosome. Infants with Rett syndrome seem to grow and develop normally at first, but then stop developing and even lose skills and abilities. (Human Disease Ontology, DOID_1206))
SETD5 (mental retardation, autosomal dominant 23)
IGAN1 (iga nephropathy, susceptibility to, 1)
DFNA16 (deafness, autosomal dominant 16)
CALCR ({osteoporosis, postmenopausal, susceptibility})
BRAF (leopard syndrome 3)
STQTL17 ({stature qtl 17})
CFHR1, CFHR3 ({hemolytic uremic syndrome, atypical, susceptibility to})
PROS1 (thrombophilia due to protein s deficiency, autosomal dominant)
DMD (cardiomyopathy, dilated, 3b)
XPA (xeroderma pigmentosum, group a)
MTBS3 ({mycobacterium tuberculosis, susceptibility to, 3})
RET (renal agenesis)
NTRK1 (insensitivity to pain, congenital, with anhidrosis)
BFSP1 (cataract 33)
QARS (microcephaly, progressive, seizures, and cerebral and cerebellar atrophy)
TTN (cardiomyopathy, familial hypertrophic, 9)
AP5Z1 (spastic paraplegia 48, autosomal recessive)
GP1BA (bernard-soulier syndrome, type a1 (recessive))
IFITM3 ({influenza, severe, susceptibility to})
MMVP1 (mitral valve prolapse, myxomatous 1)
SERPINE1 (plasminogen activator inhibitor-1 deficiency)
SIX1 (deafness, autosomal dominant 23)
